Runt-related transcription factors (RUNX)
Homo sapiens, HGNC gene groups

Runt-related transcription factor 1 (RUNX1) also known as acute myeloid leukemia 1 protein (AML1) or core-binding factor subunit alpha-2 (CBFA2) is a protein that in humans is encoded by the RUNX1 gene. RUNX1 is a transcription factor that regulates the differentiation of hematopoietic stem cells into mature blood cells. In addition it plays a major role in the development of the neurons that transmit pain. It belongs to the Runt-related transcription factor (RUNX) family of genes which are also called core binding factor-α (CBFα). RUNX proteins form a heterodimeric complex with CBFβ which confers increased DNA binding and stability to the complex.  Chromosomal translocations involving the RUNX1 gene are associated with several types of leukemia including M2 AML. Mutations in RUNX1 are implicated in cases of breast cancer. References: PMID:28179276, PMID:15156174.

Identifier: HGNC group 1880

Members (3):
- RUNX1 (RUNX family transcription factor 1)
- RUNX2 (RUNX family transcription factor 2)
- RUNX3 (RUNX family transcription factor 3)
